regulation of clathrin-dependent endocytosis (GO:2000369)
Drosophila melanogaster, FlyEnrichr library GO Biological Process 2018

Set type: genes annotated to a Gene Ontology biological process

Genes (11):
BicD, brat, Cad99C, inaC, lap, Lrrk, Nak, norpA, PIP4K, Pkc53E, stnB
